hydrolase activity, acting on carbon-nitrogen (but not peptide) bonds, in cyclic amides (GO:0016812)
Mus musculus, miEAA, GO Annotations indirect mature

microRNAs (9):
- mmu-miR-17-5p
- mmu-miR-541-5p
- mmu-miR-19b-3p
- mmu-miR-301b-3p
- mmu-miR-340-5p
- mmu-miR-362-5p
- mmu-miR-324-3p
- mmu-miR-425-5p
- mmu-miR-3061-3p
